Organism: Homo sapiens
Source: Enrichr library Rummagene signatures
Set type: gene sets mined from supplementary tables of open-access papers
Resource: https://rummagene.com/

Labelled up (114):
ACOT8, ACP5, ADAMTS5, AK1, ANGPT4, ANPEP, ARMH1, ASPSCR1, BCL7C, BOK, C1QTNF1, C1R, CARS2, CCDC107, CCDC167, CDT1, CHMP2A, CHPF, COQ8A, CSF1, DDAH2, DENND2A, DHRS7B, DNPH1, EIF3D,
ENO3, EXOC7, FHL1, FLNB, FLT3LG, FMC1, FMC1-LUC7L2, FXYD1, GPC3, HCFC1R1, HDAC11, HYI, IFT27, ITGB5, IZUMO4, JUNB, KCNK7, KIAA0319L, KLHDC4, LAMTOR4, MAP1B, METTL26, METTL27, MPST, MRPL12,
MRPL24, MRPL52, MRPL54, MVB12A, NDRG1, NFATC2, NFKBIL1, NME9, NUDT14, P3H3, PACSIN3, PAGR1, PDE1B, PEMT, PRG4, PRR5L, PRRX2, PRSS23, PRXL2B, PSMB10, PSMG3, PTGES, RARRES2, RASGEF1B, REX1BD,
RIMS3, RNF187, RPL28, RPS28, RTF1, RXRA, S100A1, S100A4, S100A5, SAT2, SCTR, SCUBE2, SERPINE1, SERTAD1, SLC22A17, SLC2A14, SLC2A3, SOCS3, SOD3, SPATA2L, STX12, TAC1, TAF3, TCEA3, TMEM100,
TMEM134, TMEM160, TMEM18, TNFRSF13B, TNNC1, TPM2, TRAF1, UBXN6, UPF2, WDR74, XAB2, ZC3H12A, ZFPL1, ZNF358

Gene list: PMC7419499-41598 2020 70527 MOESM4 ESM.xlsx-Up In Lori-Bakhtiari-Supplementary File S4 List Of Differentially Expressed Genes Across Lori-Bakhtiari And Zel Sheep Breeds
Study: PMC7419499
